Transcription factor: AGL20 (AT2G45660)
Species: Arabidopsis thaliana
Database: AGRIS AtRegNet

Unconfirmed direct targets, PMID 22268548 (4):
- AGL20 (AGAMOUS-like 20)
- FT (PEBP (phosphatidylethanolamine-binding protein) family protein)
- MIR156e (ncRNA)
- MIR172a (ncRNA)
